humoral immune response mediated by circulating immunoglobulin
Gallus gallus, Gene Ontology annotations

An immune response dependent upon secreted immunoglobulin. An example of this process is found in Mus musculus.

Identifier: GO:0002455
Synonyms: circulating antibody mediated immune response; circulating immunoglobulin mediated immune response; humoral immune response mediated by circulating antibody
Parent terms: is a humoral immune response; is a immunoglobulin mediated immune response
Child terms with annotated genes: complement activation, classical pathway (5)
Aspect: biological process
Evidence codes: IEA electronic annotation

Genes annotated directly (1):
- CD81 (CD81 molecule): involved in, IEA

Further genes annotated to more specific terms (5):
A0A8V0XEJ0, A0A8V0XEJ5, C1QA, C1S, P01875
